sphingolipid metabolic process (GO:0006665)
Homo sapiens, miEAA, GO Annotations indirect mature

microRNAs (96):
- hsa-miR-3191-5p
- hsa-miR-5695
- hsa-miR-362-3p
- hsa-miR-4762-5p
- hsa-miR-4476
- hsa-miR-520c-3p
- hsa-miR-607
- hsa-miR-520e-3p
- hsa-miR-15b-5p
- hsa-miR-574-5p
- hsa-miR-5571-5p
- hsa-miR-6876-5p
- hsa-miR-4635
- hsa-miR-129-1-3p
- hsa-miR-6763-5p
- hsa-miR-526b-3p
- hsa-miR-8485
- hsa-miR-615-3p
- hsa-miR-6810-5p
- hsa-miR-1178-3p
- hsa-miR-302a-3p
- hsa-miR-4725-3p
- hsa-miR-330-5p
- hsa-miR-17-5p
- hsa-miR-5589-5p
- hsa-miR-3941
- hsa-miR-302b-3p
- hsa-miR-302d-3p
- hsa-miR-186-5p
- hsa-miR-329-3p
- hsa-miR-93-5p
- hsa-miR-374b-5p
- hsa-miR-32-5p
- hsa-miR-150-5p
- hsa-miR-302e
- hsa-miR-203a-3p
- hsa-miR-26b-5p
- hsa-miR-519e-5p
- hsa-miR-423-5p
- hsa-miR-450a-2-3p
- hsa-miR-512-3p
- hsa-miR-6818-5p
- hsa-miR-92a-1-5p
- hsa-miR-302c-3p
- hsa-miR-676-5p
- hsa-miR-2110
- hsa-miR-744-5p
- hsa-miR-6780b-5p
- hsa-miR-147a
- hsa-miR-3671
- hsa-miR-195-5p
- hsa-miR-20a-5p
- hsa-miR-515-5p
- hsa-miR-16-5p
- hsa-miR-106b-5p
- hsa-miR-4699-5p
- hsa-miR-4709-3p
- hsa-miR-186-3p
- hsa-miR-6824-3p
- hsa-miR-519d-5p
- hsa-miR-20b-5p
- hsa-miR-106a-5p
- hsa-miR-619-5p
- hsa-miR-519d-3p
- hsa-miR-4731-5p
- hsa-miR-372-3p
- hsa-miR-4433a-3p
- hsa-miR-193b-3p
- hsa-miR-3646
- hsa-miR-6764-3p
- hsa-miR-520d-3p
- hsa-miR-92a-3p
- hsa-miR-520a-3p
- hsa-miR-4271
- hsa-miR-3150a-3p
- hsa-miR-145-5p
- hsa-miR-326
- hsa-miR-5089-5p
- hsa-miR-6857-5p
- hsa-miR-129-2-3p
- hsa-miR-15a-5p
- hsa-miR-603
- hsa-miR-624-3p
- hsa-miR-149-5p
- hsa-miR-518c-5p
- hsa-miR-320e
- hsa-miR-4780
- hsa-miR-2113
- hsa-miR-122-5p
- hsa-miR-6867-5p
- hsa-miR-520b-3p
- hsa-miR-373-3p
- hsa-miR-5010-3p
- hsa-miR-223-5p
- hsa-miR-6506-5p
- hsa-miR-136-5p
